Organism: Danio rerio
Source: FishEnrichr library Phenotype GeneRIF
Set type: genes linked to the term through PubMed papers that mention both

Genes (13):
pdlim7 mespab mespbb col18a1a dlx4b tcf21 gsc notch1a msc dlx3b lnx2b rnf2 plod3

Set: presumptive mesoderm
